positive regulation of apoptotic DNA fragmentation
Mus musculus, Gene Ontology annotations

Any process that activates or increases the frequency, rate or extent of apoptotic DNA fragmentation.

Identifier: GO:1902512
Synonyms: positive regulation of DNA catabolic process during apoptosis; positive regulation of DNA catabolism during apoptosis; positive regulation of DNA fragmentation involved in apoptotic nuclear change; positive regulation of endonucleolytic DNA catabolic process involved in apoptosis; up regulation of apoptotic DNA fragmentation; up regulation of DNA catabolic process during apoptosis
Parent terms: is a regulation of apoptotic DNA fragmentation; is a positive regulation of DNA catabolic process
Regulates: positively regulates apoptotic DNA fragmentation
Aspect: biological process
Evidence codes: IDA direct assay; IEA electronic annotation; ISO sequence orthology

Genes annotated directly (2):
- Bax (BCL2-associated X protein): involved in, IEA; ISO
- Endog (endonuclease G): involved in, ISO; IEA

Genes annotated directly: involved in, ISO (5):
Casp3 Hsf1 Il6 Gata5 Igfbp3

Complexes and other annotated entities (1):
- Caspase-3 complex: involved in, IDA PMID:9545256
